Organism: Homo sapiens
Source: Harmonizome dataset HMDB Metabolites of Enzymes
Set type: metabolite
Association: protein-metabolite associations by manual literature curation
Measurement: association by literature curation

Genes (77):
- ABCB4 (ATP binding cassette subfamily B member 4)
- APOA5 (apolipoprotein A5)
- ARFGAP1 (ARF GTPase activating protein 1)
- ATP10A (ATPase phospholipid transporting 10A (putative))
- ATP10B (ATPase phospholipid transporting 10B (putative))
- ATP10D (ATPase phospholipid transporting 10D (putative))
- ATP11A (ATPase phospholipid transporting 11A)
- ATP11B (ATPase phospholipid transporting 11B (putative))
- ATP11C (ATPase phospholipid transporting 11C (ATP11C blood group))
- ATP8A1 (ATPase phospholipid transporting 8A1)
- ATP8A2 (ATPase phospholipid transporting 8A2)
- ATP8B1 (ATPase phospholipid transporting 8B1)
- ATP8B2 (ATPase phospholipid transporting 8B2)
- ATP8B3 (ATPase phospholipid transporting 8B3)
- ATP8B4 (ATPase phospholipid transporting 8B4 (putative))
- ATP9A (ATPase phospholipid transporting 9A)
- BDH1 (3-hydroxybutyrate dehydrogenase 1)
- CEPT1 (choline/ethanolamine phosphotransferase 1)
- CHKA (choline kinase alpha)
- CHPT1 (choline phosphotransferase 1)
- CLC (Charcot-Leyden crystal galectin)
- LCAT (lecithin-cholesterol acyltransferase)
- LPCAT1 (lysophosphatidylcholine acyltransferase 1)
- LPCAT2 (lysophosphatidylcholine acyltransferase 2)
- LPCAT3 (lysophosphatidylcholine acyltransferase 3)
- LRAT (lecithin retinol acyltransferase)
- LYPLA1 (lysophospholipase 1)
- LYPLA2 (lysophospholipase 2)
- MOGAT2 (monoacylglycerol O-acyltransferase 2)
- PCTP (phosphatidylcholine transfer protein)
- PCYT1A (phosphate cytidylyltransferase 1A, choline)
- PCYT1B (phosphate cytidylyltransferase 1B, choline)
- PEBP1 (phosphatidylethanolamine binding protein 1)
- PEBP4 (phosphatidylethanolamine binding protein 4)
- PEMT (phosphatidylethanolamine N-methyltransferase)
- PITPNA (phosphatidylinositol transfer protein alpha)
- PITPNB (phosphatidylinositol transfer protein beta)
- PITPNM1 (phosphatidylinositol transfer protein membrane associated 1)
- PITPNM2 (phosphatidylinositol transfer protein membrane associated 2)
- PITPNM3 (PITPNM family member 3)
- PLA2G10 (phospholipase A2 group X)
- PLA2G12A (phospholipase A2 group XIIA)
- PLA2G12B (phospholipase A2 group XIIB)
- PLA2G15 (phospholipase A2 group XV)
- PLA2G1B (phospholipase A2 group IB)
- PLA2G2A (phospholipase A2 group IIA)
- PLA2G2C (phospholipase A2 group IIC)
- PLA2G2D (phospholipase A2 group IID)
- PLA2G2E (phospholipase A2 group IIE)
- PLA2G2F (phospholipase A2 group IIF)
- PLA2G3 (phospholipase A2 group III)
- PLA2G4A (phospholipase A2 group IVA)
- PLA2G4B (phospholipase A2 group IVB)
- PLA2G4C (phospholipase A2 group IVC)
- PLA2G4D (phospholipase A2 group IVD)
- PLA2G4E (phospholipase A2 group IVE)
- PLA2G4F (phospholipase A2 group IVF)
- PLA2G5 (phospholipase A2 group V)
- PLA2G6 (phospholipase A2 group VI)
- PLB1 (phospholipase B1)
- PLCD3 (phospholipase C delta 3)
- PLD1 (phospholipase D1)
- PLD2 (phospholipase D2)
- PLD3 (phospholipase D family member 3)
- PLD4 (phospholipase D family member 4)
- PLD6 (phospholipase D family member 6)
- PLSCR1 (phospholipid scramblase 1)
- PLSCR2 (phospholipid scramblase 2)
- PLSCR3 (phospholipid scramblase 3)
- PLSCR4 (phospholipid scramblase 4)
- PLSCR5 (phospholipid scramblase family member 5)
- PLTP (phospholipid transfer protein)
- PNPLA6 (patatin like domain 6, lysophospholipase)
- PTDSS1 (phosphatidylserine synthase 1)
- SCGB1A1 (secretoglobin family 1A member 1)
- SGMS1 (sphingomyelin synthase 1)
- SGMS2 (sphingomyelin synthase 2)

Gene set: PC(14:0/18:1(9Z))
Link: http://www.hmdb.ca/metabolites/HMDB07873
